Organism: Danio rerio
Source: Gene Ontology annotations
Aspect: cellular component
Evidence codes: IBA biological aspect of ancestor; IEA electronic annotation; ISS sequence or structural similarity

Genes annotated directly (5):
- dnmbp (dynamin binding protein): located in, ISS
- mettl5 (methyltransferase 5, N6-adenosine): located in, ISS; IEA
- rogdi (rogdi atypical leucine zipper): located in, ISS; IEA
- septin3 (septin 3): located in, ISS
- scrib (scribble planar cell polarity protein): located in, ISS; IEA

Genes annotated directly: is active in, IBA (5):
rnf216, hip1, dnajc5ab, sh3gl1b, slc8a2b

Genes annotated directly: located in, IEA (63):
arhgap44a, arhgap44b, atp6v1h, baiap3, bloc1s6, cadps2, cadpsa, cadpsb, chrna1, chrna2b, chrna4a, cplx1, cplx2b, cyp46a1.2, cyp46a1.3, cyp46a1.5, dnajc6, dnm1b, erc1a, erc1b, erc2, fcho2, fxr1, git1, grk3,
htr2aa, htr2ab, itsn1, itsn2a, kcnh1b, lin7a, lin7b, mxa, mxb, mxc, mxd, mxe, mxf, mxg, nlgn3a, nlgn3b, pdzd11, si:dkey-126h10.1, slc29a4a, slc5a7a, slc5a7b, snap23.1, snap23.2, snap25a, snap25b,
snap29, snap47, stxbp1a, sv2a, syn1, syn2b, synj1, syt11a, syt11b, unc13a, unc13ba, unc13bb, unc13c

Further genes annotated to more specific terms (135):
- adam23b (ADAM metallopeptidase domain 23b)
- anks1b (ankyrin repeat and sterile alpha motif domain containing 1B)
- ap2m1a (adaptor related protein complex 2 subunit mu 1a)
- ap2m1b (adaptor related protein complex 2 subunit mu 1b)
- atp6ap2 (ATPase H+ transporting accessory protein 2)
- atp6v0a1b (ATPase H+ transporting V0 subunit a1b)
- atp6v0ca (ATPase H+ transporting V0 subunit ca)
- atp6v1g1 (ATPase H+ transporting V1 subunit G1)
- bin1a (bridging integrator 1a)
- bin1b (bridging integrator 1b)
- borcs5 (BLOC-1 related complex subunit 5)
- bsna (bassoon presynaptic cytomatrix protein a)
- bsnb (bassoon (presynaptic cytomatrix protein) b)
- calb1 (calbindin 1)
- cdh2 (cadherin 2, type 1, N-cadherin (neuronal))
- cdh8 (cadherin 8)
- cdk16 (cyclin dependent kinase 16)
- chrna11 (cholinergic receptor, nicotinic, alpha 11)
- chrna8 (cholinergic receptor, nicotinic, alpha 8)
- clcn3 (Cl-/H+ antiporter 3)
- cops4 (COP9 constitutive photomorphogenic homolog subunit 4 (Arabidopsis))
- cops5 (COP9 signalosome subunit 5)
- crhr2 (corticotropin releasing hormone receptor 2)
- dclk2a (doublecortin like kinase 2a)
- dnm1l (dynamin 1L)
- dtnbp1a (dystrobrevin binding protein 1a)
- efnb2a (ephrin B2a)
- efnb3a (ephrin B3a)
- gad1a (glutamate decarboxylase 1a)
- gad2 (glutamate decarboxylase 2)
- gad3 (glutamate decarboxylase 3)
- grik1a (glutamate ionotropic receptor kainate type subunit 1a)
- grik1b (glutamate ionotropic receptor kainate type subunit 1b)
- grik2 (glutamate ionotropic receptor kainate type subunit 2)
- grik3 (glutamate ionotropic receptor kainate type subunit 3)
- grik4 (glutamate ionotropic receptor kainate type subunit 4)
- grik5 (glutamate ionotropic receptor kainate type subunit 5)
- gripap1 (GRIP1 associated protein 1)
- il1rapl1b (interleukin 1 receptor accessory protein like 1b)
- kcna2a
- kcnc1b (potassium voltage-gated channel subfamily C member 1b)
- kcnc3a (potassium voltage-gated channel subfamily C member 3a)
- kcnc3b (potassium voltage-gated channel subfamily C member 3b)
- kctd12b (potassium channel tetramerisation domain containing 12b)
- lamp5 (lysosome associated membrane protein 5)
- mctp1a (multiple C2 domains, transmembrane 1a)
- mctp2a (multiple C2 domains, transmembrane 2a)
- napbb (N-ethylmaleimide-sensitive factor attachment protein, beta b)
- ngfa (nerve growth factor a (beta polypeptide))
- ngfb (nerve growth factor b (beta polypeptide))
- nrxn1a (neurexin 1a)
- nrxn1b (neurexin 1b)
- nrxn2b (neurexin 2b)
- nrxn3a (neurexin 3a)
- nrxn3b (neurexin 3b)
- ntf3 (neurotrophin 3)
- ntf4 (neurotrophin 4)
- nts (neurotensin)
- otofa (otoferlin a)
- otofb (otoferlin b)
- pcdh8.1 (protocadherin 8, tandem duplication 1)
- pcloa (piccolo presynaptic cytomatrix protein a)
- pclob (piccolo presynaptic cytomatrix protein b)
- phaf1 (phagosome assembly factor 1)
- pi4k2a (phosphatidylinositol 4-kinase type 2 alpha)
- picalmb (phosphatidylinositol binding clathrin assembly protein b)
- ppfia3 (PTPRF interacting protein alpha 3)
- ppfia4 (PTPRF interacting protein alpha 4)
- ppfibp1a (PPFIA binding protein 1a)
- ppfibp1b (PPFIA binding protein 1b)
- ppfibp2b (PPFIA binding protein 2b)
- ptprda (protein tyrosine phosphatase receptor type Da)
- rab3b (RAB3B, member RAS oncogene family)
- rab3c (RAB3C, member RAS oncogene family)
- rab3da (RAB3D, member RAS oncogene family, a)
- rab3db (RAB3D, member RAS oncogene family, b)
- rab3gap2 (RAB3 GTPase activating protein subunit 2 (non-catalytic))
- rimbp2b (RIMS binding protein 2b)
- rims3 (regulating synaptic membrane exocytosis 3)
- rph3ab (rabphilin 3A homolog (mouse), b)
- scamp5a (secretory carrier membrane protein 5a)
- scamp5b (secretory carrier membrane protein 5b)
- scgn (secretagogin, EF-hand calcium binding protein)
- septin5b (septin 5b)
- si:cabz01090165.1 (si:cabz01090165.1)
- si:ch1073-513e17.1 (si:ch1073-513e17.1)
- si:ch211-132f19.7 (si:ch211-132f19.7)
- si:ch211-264f5.8 (si:ch211-264f5.8)
- si:ch73-334d15.4 (si:ch73-334d15.4)
- si:dkey-206f10.1 (si:dkey-206f10.1)
- slc17a5 (solute carrier family 17 member 5)
- slc17a6a (solute carrier family 17 member 6a)
- slc17a6b (solute carrier family 17 member 6b)
- slc17a7b (solute carrier family 17 member 7b)
- slc17a8 (solute carrier family 17 member 8)
- slc18a2 (solute carrier family 18 member 2)
- slc18a3a (solute carrier family 18 member 3a)
- slc18a3b (solute carrier family 18 member 3b)
- slc18b1 (solute carrier family 18 member B1)
- slc30a2 (solute carrier family 30 member 2)
- slc6a17 (solute carrier family 6 member 17)
- slc6a2 (solute carrier family 6 member 2)
- snapin (SNAP associated protein)
- sncgb (synuclein, gamma b (breast cancer-specific protein 1))
- stx1a (syntaxin 1A (brain))
- sv2bb (synaptic vesicle glycoprotein 2Bb)
- sv2ca (synaptic vesicle glycoprotein 2Ca)
- svopa (SV2 related protein a)
- syn2a (synapsin IIa)
- syn3 (synapsin III)
- syngr1b (synaptogyrin 1b)
- syngr2b (synaptogyrin 2b)
- synpra (synaptoporin a)
- synprb (synaptoporin b)
- sypa (synaptophysin a)
- sypb (synaptophysin b)
- sypl1 (synaptophysin-like 1)
- sypl2a (synaptophysin-like 2a)
- sypl2b (synaptophysin-like 2b)
- syt13 (synaptotagmin XIII)
- syt1a (synaptotagmin Ia)
- syt2a (synaptotagmin IIa)
- syt2b (synaptotagmin IIb)
- syt5a (synaptotagmin Va)
- syt5b (synaptotagmin Vb)
- syt7a (synaptotagmin VIIa)
- syt7b (synaptotagmin VIIb)
- syt8 (synaptotagmin VIII)
- tenm2a (teneurin transmembrane protein 2a)
- tenm2b (teneurin transmembrane protein 2b)
- tmem163a (transmembrane protein 163a)
- tmem163b (transmembrane protein 163b)
- zdhhc17 (zDHHC palmitoyltransferase 17)
- zgc:63587 (zgc:63587)
- znrf2b (zinc and ring finger 2b)

GO term: presynapse
The part of a synapse that is part of the presynaptic cell.
Identifier: GO:0098793
Synonyms: presynaptic terminal
Parent terms: is a cellular anatomical structure; part of synapse
Child terms with annotated genes: synaptic vesicle (78); presynaptic membrane (45); terminal bouton (7); axon terminus (16); presynaptic active zone (24); presynaptic endocytic zone (1); presynaptic cytosol (1); presynaptic cytoskeleton (2)
